Organism: Sus scrofa
Source: Gene Ontology annotations
Aspect: cellular component
Evidence codes: IEA electronic annotation

Genes annotated directly (2):
- CASP9 (caspase 9): part of, IEA
- APAF1 (apoptotic peptidase activating factor 1): part of, IEA

GO term: apoptosome
A multisubunit protein complex involved in the signaling phase of the apoptotic process. In mammals it is typically composed of seven Apaf-1 subunits bound to cytochrome c and caspase-9. A similar complex to promote apoptosis is formed from homologous gene products in other eukaryotic organisms.
Identifier: GO:0043293
Parent terms: is a protein-containing complex; part of cytosol
